Organism: Homo sapiens
Source: Harmonizome dataset COMPARTMENTS Text-mining Protein Localization Evidence Scores
Set type: cellular component
Association: protein-cellular component associations from automated text-mining of biomedical literature
Measurement: association by text-mining

Genes (69):
KRT83, ACP3, FXYD1, ZNF85, CTSD, PPA2, CTSL, AQR, FTL, FTH1, ATP12A, ATP4A, DHFR, RBBP9, NCBP1, CAPN7, NRDC, ACP2, BLVRB, ANXA4, ENTPD4, B4GALNT2, VARS1, MTO1, REEP5,
ABCB1, CAT, HPD, FANCL, LGMN, EPB41, NDUFAB1, STOM, PI3, XPNPEP1, AMPD2, ALB, OSTC, ATP11A, CTSC, TPT1, USP9X, TP53INP1, DUT, G6PC1, CTSE, KRT9, CALM2, CALM3, CALM1,
PLOD1, TLR9, DECR1, CAST, ALPG, ALPL, ALPP, MRPS7, REN, KDELR1, MEFV, IDE, LARS1, RAB5A, MTR, LAP3, ANXA6, ST8SIA2, SLC17A5

Gene set: food vacuole
Vacuole within a parasite used for digestion of the host cell cytoplasm. An example of this component is found in the Apicomplexa. (Gene Ontology, GO_0020020)
